Cervus nippon aplodontus: curated Gene Ontology annotations
Source: UniProt-GOA
Evidence codes: ISS sequence or structural similarity

mitochondrial inner membrane (cellular component, GO:0005743)
- MT-CYB (Cytochrome b): located in, ISS
